Organism: Drosophila melanogaster
Source: Alliance of Genome Resources disease annotations
Evidence codes: IEA electronic annotation

Associated genes (1):
- Dhc64C (Dynein heavy chain 64C): implicated via orthology, IEA based on DYN1 (Sce), DYNC1H1 (Hsa), Dync1h1 (Mmu)

Disease: Charcot-Marie-Tooth disease axonal type 2O
A Charcot-Marie-Tooth disease type 2 that has material basis in heterozygous mutation in the DYNC1H1 gene on chromosome 14q32.
Identifier: DOID:0110175
Synonyms: autosomal dominant Charcot-Marie-Tooth disease type 2O; Charcot-Marie-Tooth disease, axonal, autosomal dominant, type 2O; Charcot-Marie-Tooth neuropathy, axonal, type 2O; CMT2O
Parent terms: is a Charcot-Marie-Tooth disease type 2; is a autosomal dominant disease
